Organism: Homo sapiens
Source: GenCC gene-disease validity submissions

Genes (1):
- KCNT1 (potassium sodium-activated channel subfamily T member 1): moderate (autosomal dominant, Ambry Genetics); strong (autosomal dominant, Labcorp Genetics (formerly Invitae)) PMID:23086396 PMID:24463883; strong (autosomal dominant, PanelApp Australia) PMID:23086396 PMID:23086397

Disease: autosomal dominant nocturnal frontal lobe epilepsy 5
Identifier: MONDO:0014002
